Organism: Mus musculus
Source: Gene Ontology annotations
Aspect: biological process
Evidence codes: IBA biological aspect of ancestor; IMP mutant phenotype

Genes annotated directly (4):
- Clrn2 (clarin 2): acts upstream of or within, IMP (occurs in cochlea) PMID:31448880 | involved in, IMP PMID:33496845
- Elmod3 (ELMO/CED-12 domain containing 3): acts upstream of or within, IMP PMID:31628468
- Pjvk (pejvakin): acts upstream of or within, IMP PMID:28209736
- Tprn (taperin): involved in, IMP (part of sensory perception of sound; occurs in auditory hair cell; occurs in cochlea) PMID:27693694; IMP PMID:30159668; IMP PMID:37952086; IBA

GO term: stereocilium maintenance
The organization process that preserves a stereocilium in a stable functional or structural state.
Identifier: GO:0120045
Parent terms: is a cellular component maintenance; is a inner ear receptor cell stereocilium organization
